# secretory granule lumen

Organism: Sus scrofa
Source: Gene Ontology annotations
Aspect: cellular component
Evidence codes: IEA electronic annotation; ISS sequence or structural similarity

The volume enclosed by the membrane of a secretory granule.

Genes annotated directly (3):
- DBH (dopamine beta-hydroxylase): located in, IEA
- GRP (gastrin releasing peptide): located in, ISS
- PCSK1 (proprotein convertase subtilisin/kexin type 1): located in, IEA

Further genes annotated to more specific terms (5):
GHRL, PDYN, PENK, PRTN3, VPS13A

Identifier: GO:0034774
Parent terms: is a cytoplasmic vesicle lumen; part of secretory granule
Child terms with annotated genes: chromaffin granule lumen (2); azurophil granule lumen (1); dense core granule lumen (4)
